Organism: Schizosaccharomyces pombe
Source: PomBase single-locus phenotype annotations

Genes whose perturbation gives this phenotype (1):
- leo1 (RNA polymerase II-associated Paf1 complex protein Leo1): leo1delta (deletion, Other) PMID:26518661

Phenotype: decreased histone exchange at pericentric heterochromatin
A cellular process phenotype observed in the vegetative growth phase of the life cycle in which histone exchange occurs to a lower extent than normal in regions of pericentric heterochromatin. Histone exchange is replacement, within chromatin, of resident histones or histone subunits with alternative, sometimes variant, histones or subunits.
Identifier: FYPO:0004748
Synonyms: decreased histone exchange at centromeric heterochromatin; decreased histone exchange at pericentric heterochromatin during vegetative growth; reduced histone exchange at pericentric heterochromatin
Parent terms: is a abnormal chromatin remodeling; is a decreased protein exchange at pericentric heterochromatin
